Organism: Homo sapiens
Source: ChEA3 tissue library, heart
Content: genes co-expressed with the factor in samples of this tissue

Co-expressed genes (300):
REPIN1, MAGEF1, SPSB4, SREBF2, MMP15, SMTNL2, HCN4, NEURL2, MVB12B, PFKP, ALDH4A1, SCMH1, ENTREP1, SMARCD3, APBB1, MATCAP1, ERBB2, EPHB3, PTH1R, EMILIN2, RHOT2, COL18A1, KLHDC3, PTOV1, TMEM94,
PRRT4, RASSF5, PRDX2, RTN4RL1, TRMU, GNAS, ZNF467, TMC6, NAA40, IRX4, ATP1A1, NFYC, HEY2, RAI1, WDR6, RADIL, GBA2, GPI, GATA5, WNT11, TNNI1, GATA6, ATP1B2, GABBR1, PRDM16,
HDAC5, SLC30A3, RCSD1, HAND2, ADAM11, CCDC8, NKX2-5, SAMD10, AKAP8L, FOXP4, FBXO46, DHX30, RGS12, PEMT, EXTL3, NISCH, BMP7, CREM, SOX12, EFNB3, GGA2, PDXP, HID1, LRCH4, HDAC6,
CASZ1, LPCAT4, SUGP2, IRF2BPL, TPI1, ALDOA, MAN1C1, MIB2, PNMA8A, MDK, ZC3H3, OGDHL, SNTA1, JUP, TRAPPC9, RABL6, BEX4, MIR1915HG, ARF1, LRRN4, UNC5CL, PYGO2, HK1, COQ8B, GPS1,
FXYD6, MAPK8IP3, MYO18A, MAGED2, TNFRSF19, PACS2, OBSL1, USP11, ZSCAN1, TSPOAP1, LRFN1, MED24, PPP1R14C, FRAT1, DAB2IP, PPP1R26, UBE2O, TMEM201, NDN, IGSF3, CPXM1, PLD3, SMAD6, RNF5, DHRS13,
LBH, ZNF362, MEIS2, BRAT1, PIGQ, RNPS1, NT5C3B, INPPL1, KLHDC8B, CCDC97, SLC25A5, SCRN2, PNMA3, UNK, PPP5C, JPH2, GJA3, ADGRB2, PRR5, ANKRD16, CLCNKB, PI4KA, BAG6, DKKL1, ACTC1,
RSPH14, ASPNAT, ARHGAP39, GALT, CORO6, AMHR2, PRRC2A, CPSF1, SMARCB1, TAF6L, MYL7, CYFIP2, DOT1L, RXRG, FNTB, H1-10, CHERP, SHD, NAT14, ABTB2, FAM171A2, LRRC75B, TRIM24, FBH1, CRLS1,
TLE6, ZNF775, ATP6V1G2, CGNL1, CACNA1H, PAGR1, ERF, MASP1, CRTC1, PPFIA4, ADRA2B, STRN4, CTB-60B18.23, PPP2R1A, ZNF444, KAT2A, PAK4, ZNRF3, OTUB1, PCIF1, NUP62, FHIP1B, CTBP1, SAMD1, EZR,
KIF26B, TEAD3, ZSCAN18, ATP5F1B, NKIRAS2, PLAAT1, BNIP3, TMEM259, FOXRED2, RAB11FIP3, PABPN1, KCNH2, TBX2, RAB40C, TMEM161A, MYL4, STX16-NPEPL1, SDK2, ALKBH5, NRSN2, AAMP, PAQR6, LRRC41, SHC2, USP22,
GPSM1, CITED4, B4GAT1, RTKN, NLGN3, RAVER1, BBS1, ADCK5, AAAS, NELFA, VARS2, NR2F6, NECAB3, ATP1B1, SPPL3, PI4KAP2, TMEM163, EBF4, MIF, DEAF1, PCED1A, FGD1, PPIF, HGFAC, HNRNPUL1,
SCRIB, CENPVL3, BCAM, PRXL2B, SMARCA4, TEAD2, PGAP3, DNAJC6, ROGDI, ZFP36L1, KDM6B, PRKAR1B, SSBP4, NKX2-6, PKDCC, PTH2, SRCIN1, CABIN1, AHDC1, CHDH, ZFPM1, FANCE, SORCS1, COL11A2, MRPS26,
RTL8A, PANK4, TSPAN18, GPR20, AJM1, PTPRU, CBFA2T2, NME4, MTSS1, CASP9, CIAPIN1, DCAKD, SEC61A2, ZNF512B, CADM4, PJA1, NOD1, SORCS3, AGAP3, SRF, EXOC7, PPP1R13B, BCAR1, GNG5, ARRDC1

Transcription factor: GATA4 (GATA binding protein 4)
